GO term: positive regulation of ceramide biosynthetic process
Species: Mus musculus
Database: Gene Ontology annotations
Description: Any process that activates or increases the frequency, rate or extent of ceramide biosynthetic process.
Identifier: GO:2000304
Synonyms: positive regulation of ceramide anabolism; positive regulation of ceramide biosynthesis; positive regulation of ceramide formation; positive regulation of ceramide synthesis
Parent terms: is a positive regulation of sphingolipid biosynthetic process; is a regulation of ceramide biosynthetic process
Regulates: positively regulates ceramide biosynthetic process
Aspect: biological process
Evidence codes: IBA biological aspect of ancestor; IDA direct assay; IEA electronic annotation; IMP mutant phenotype; ISO sequence orthology

Genes annotated directly (8):
- Ccn1 (cellular communication network factor 1): acts upstream of or within, IDA PMID:19364818
- Enpp7 (ectonucleotide pyrophosphatase/phosphodiesterase 7): involved in, IMP PMID:21177474
- Pla2g6 (phospholipase A2, group VI): involved in, IBA; ISO
- Prkcd (protein kinase C, delta): involved in, IEA; ISO
- Sirt3 (sirtuin 3): involved in, IDA PMID:26620563
- Smpd3 (sphingomyelin phosphodiesterase 3, neutral): involved in, ISO
- Sphk2 (sphingosine kinase 2): involved in, IDA PMID:16118219; IEA; ISO
- Zfp750 (zinc finger protein 750): acts upstream of or within, IMP (occurs in cornified envelope) PMID:37115925
